Organism: Candida dubliniensis CD36
Source: Gene Ontology annotations
Aspect: biological process
Evidence codes: IEA electronic annotation

Genes annotated directly (1):
- SRV2 (adenylate cyclase-binding protein): acts upstream of or within, IEA

Further genes annotated to more specific terms (53):
- ABP2 (Abp2p)
- AFL1 (inositol polyphosphate kinase)
- ARC15 (Arc15p)
- ARC18 (Arc18p)
- ARC19 (Arc19p)
- ARC35 (Arc35p)
- ARC40 (Arc40p)
- ARP3 (actin-related protein 3)
- ASE1 (Ase1p)
- BNI1 (formin)
- BNR1 (Bnr1p)
- BZZ1 (Bzz1p)
- CBK1 (serine/threonine protein kinase)
- CD36_00310 (uncharacterized protein)
- CD36_06270 (uncharacterized protein)
- CD36_16250 (epsin)
- CD36_21070 (uncharacterized protein)
- CD36_26170 (uncharacterized protein)
- CD36_27710 (uncharacterized protein)
- CD36_29310 (centrin)
- CD36_32280 (uncharacterized protein)
- CD36_32810 (uncharacterized protein)
- CD36_34770 (uncharacterized protein)
- CD36_41840 (F-actin-capping protein subunit beta)
- CD36_87640 (uncharacterized protein)
- CDC14 (phosphoprotein phosphatase)
- CMD1 (calmodulin)
- COF1 (cofilin)
- END3 (End3p)
- IQG1 (Iqg1p)
- KAR3 (Kar3p)
- KIN2 (serine/threonine protein kinase)
- MLC1 (Mlc1p)
- MYO2 (myosin 2)
- MYO5 (myosin 5)
- NUF2 (kinetochore-associated Ndc80 complex subunit)
- PFY1 (profilin)
- RHO2 (Rho family GTPase)
- RHO3 (Rho family GTPase)
- RVS161 (amphiphysin-like protein)
- RVS162 (Rvs162p)
- SAC6 (fimbrin)
- SCP1 (Scp1p)
- SEC14 (phosphatidylinositol/phosphatidylcholine transfer protein)
- SLA2 (Sla2p)
- SLM2 (phosphatidylinositol 4,5-bisphosphate-binding protein)
- SPC98 (Spc98p)
- TPD3 (protein phosphatase 2A structural subunit)
- TPM2 (tropomyosin)
- TUB1 (alpha-tubulin)
- TUB2 (beta-1 tubulin)
- TUB4 (gamma-tubulin)
- YPT31 (Rab family GTPase)

GO term: cytoskeleton organization
A process that is carried out at the cellular level which results in the assembly, arrangement of constituent parts, or disassembly of cytoskeletal structures.
Identifier: GO:0007010
Synonyms: cytoskeleton organisation
Parent terms: is a organelle organization
Child terms with annotated genes: microtubule cytoskeleton organization (18); actin cytoskeleton organization (36); cortical cytoskeleton organization (16); establishment or maintenance of cytoskeleton polarity (7)
